# Blindness

Organism: Homo sapiens
Source: DisGeNET, all sources
Class: Disease or Syndrome

Score 0.3 or more (3):
- RPE65 (retinoid isomerohydrolase RPE65)
- LCA5 (lebercilin LCA5)
- ATIC (5-aminoimidazole-4-carboxamide ribonucleotide formyltransferase/IMP cyclohydrolase)

Score 0.1 to 0.3 (239):
GUCY2D, AIPL1, CEP290, CLN3, RPGR, RHO, OAT, ABCA4, CRB1, CRX, NLRP3, PRCD, GUCA1B, LRP5, NDUFS4, SCN1A, TIMP3, ALMS1, LRAT, PRPF31, RDH12, AHR, CAPN5, COL2A1, IL10,
IMPDH1, MT-ND6, NDP, PRPH2, ATXN7, TULP1, USH2A, CLRN1, PROM1, NR2E3, PRPF8, SNRNP200, IFT172, AHI1, KIZ, SEMA4A, FAM161A, CDHR1, MFSD8, ACTB, ABCD1, FAS, ARL3, ASPA, ATP1A3,
ATRX, BBS2, BMP4, C4A, CA4, CDH3, CLCN7, CCR1, CNGB1, CNGA1, CNGA3, COX7B, FBN1, EFEMP1, FKTN, GALC, GJB2, GM2A, GNAQ, GNAS, GNAT1, GP1BA, GP1BB, HCCS, HEXA,
HEXB, CFH, HLA-B, HLA-DRB1, HPS1, IDH3A, IDH3B, IL12A, ITGA2, ITGA2B, ITGB3, KIF11, LAMB2, MAK, MEFV, MEN1, MT-ATP6, MT-ND1, MT-ND2, MT-ND3, NDUFA1, NDUFA6, NDUFB3, NDUFB9, NDUFB10,
NDUFS1, NDUFS2, NDUFS3, NDUFV1, NDUFS6, NDUFS8, NDUFV2, NEK2, NF2, NRL, PDE6A, PDE6G, PDGFB, PDE6B, PEX6, PGK1, PIK3R2, PITX3, PLG, PLOD1, POLG, PPT1, PROS1, RBP3, RGR,
RLBP1, ROM1, RP9, RP1, RP2, SAG, SDHA, SDHB, SDHD, SMARCB1, STAT4, TLR4, TUB, VEGFA, BEST1, IFT88, NAA10, KLRC4, FZD4, OFD1, TNFSF11, AIP, PRPF4, PRPF3, SLC24A1,
LARGE1, IFT140, DHX38, ARNT2, KIF14, PQBP1, TOPORS, TCIRG1, MERTK, POMT1, B4GAT1, PRSS23, ZNF423, POGZ, PMPCA, SMCHD1, ARHGEF18, GRIP1, ARL2BP, PRPF6, FSCN2, WHRN, NDUFAF3, FLVCR1, NDUFAF4,
GMPPB, POMT2, SCAPER, IMPG2, NDUFAF1, TMEM216, TIMMDC1, TMEM138, SUFU, ERAP1, NDUFB11, NDE1, BCOR, PHIP, FOXRED1, POMGNT1, SPATA7, TMEM126B, KLHL7, BTNL2, TBC1D24, CC2D2A, KIAA1549, SLC7A14, NLRC4,
AGBL5, CDH23, ARV1, TMEM237, NDUFAF5, FKRP, SLC52A2, TMEM231, ZNF408, DHDDS, PANK2, FRAS1, CTC1, OPA3, NUBPL, ADAMTS10, ARL6, POMK, TMEM67, NDUFAF2, REEP6, C1QTNF5, TTC8, NDUFA11, ZNF513,
IRAK1BP1, CD109, HGSNAT, B3GALNT2, IL23R, CFAP418, UBAC2, FREM2, EYS, NDUFS7, CERKL, PCARE, SDHAF1, IL12A-AS1

Score below 0.1, mostly text-mined (151):
AMD1 AMD1P2 MYO7A CHM MYOC MYP2 ELOVL4 CLTA PTPRC RS1 IQCB1 GCA SLC4A11 NXNL1 ARMS2 CLU GFAP GUCA1A HIF1A IL6 INS KCNJ13 MOG OPA1 PLXNA2
HTRA1 REN RPE SOX2 STAT1 TYR TP63 OPTN PNPLA6 TBK1 NUB1 NMNAT1 ADORA2A AHSG ALDH1A1 ALPG ARG2 AVP BDNF BRCA1 BSG CACNA1C CASP4 MS4A1 CD80
CES1 CHML CLC CLCN3 CLN5 CCR3 ATF6B CRYBB1 CRYBB2 CRYGS CSF2 CYP1B1 TIMM8A EPHX2 EPO ERG FASN FGF2 FHL1 FOXC1 ACKR1 IDUA IRAK1 LAMC2 RPSA
LCN2 MAPT MCDR1 MPI NUCLEOLIN NEO1 NOS1 SIX6 PAX6 PDC SERPINF1 PLTP MASP1 RAP1A RBP4 ROS1 RPS27 SLC4A3 SST STAT3 TCF21 TFPI TGFB1 TST TTK
TTR UVRAG VCP MLRL DHX16 SLC4A4 TNFRSF14 HSPB3 SOCS3 ABCG2 ROCK2 ABCG1 HDAC6 USH1C FBLN5 OLFM4 PPARGC1A CKAP4 ATF6 DICER1 ABHD12 RABGEF1 SETD2 UHRF1 ATP6V1H
TERF2IP KRT20 CNTLN CLN6 SUCNR1 DPYSL5 MCOLN1 STARD9 PCDH15 CORO7 SLC25A22 CCDC102B ASRGL1 CEP78 RPF2 CGAS WDR36 ARL13B MPEG1 ATOH7 CRB2 RD3 MIR132 MIR144 CDKN2B-AS1
LINC-ROR

UMLS: C0456909
